Organism: Homo sapiens
Source: DGIdb

Targets (5):
- FLT3 (fms related receptor tyrosine kinase 3): inhibitor; GuideToPharmacology
- RPS6KA6 (ribosomal protein S6 kinase A6): inhibitor; GuideToPharmacology
- TBK1 (TANK binding kinase 1): inhibitor; GuideToPharmacology
- IKBKE (inhibitor of nuclear factor kappa B kinase subunit epsilon): inhibitor; GuideToPharmacology
- STK17A (serine/threonine kinase 17a): inhibitor; GuideToPharmacology

Compound: BAY-985
